Cutis Laxa
Homo sapiens, PanelApp Australia gene panels (green: diagnostic grade; amber: borderline; red: low evidence)

This panel contains genes that cause conditions where cutis laxa is a prominent feature of the condition. This panel is maintained by RMH.

Parent terms: is a Dermatological disorders

Genes on the panel (15):
- ATP6V1A (ATPase H+ transporting V1 subunit A): green, (biallelic; Cutis laxa, autosomal recessive, type IID MIM#617403) PMID:28065471
- ALDH18A1 (aldehyde dehydrogenase 18 family member A1): green, (both monoallelic and biallelic; Cutis laxa, autosomal dominant 3 (MIM# 616603); Cutis laxa, autosomal recessive, type IIIA (MIM# 219150)) PMID:30071989 PMID:26320891
- LTBP4 (latent transforming growth factor beta binding protein 4): green, (biallelic; Cutis laxa, autosomal recessive, type IC MIM#613177) PMID:22829427
- ATP6V1E1 (ATPase H+ transporting V1 subunit E1): green, (biallelic; Cutis laxa, autosomal recessive, type IIC MIM#617402) PMID:28065471 PMID:27023906
- ELN (elastin): green, (monoallelic; Cutis laxa, autosomal dominant MIM#123700) PMID:27866049 PMID:31560829
- RIN2 (Ras and Rab interactor 2): green, (biallelic; Macrocephaly, alopecia, cutis laxa, and scoliosis MIM#613075) PMID:19631308 PMID:20424861
- ATP6V0A2 (ATPase H+ transporting V0 subunit a2): green, (biallelic; Cutis laxa, autosomal recessive, type IIA MIM#219200; Wrinkly skin syndrome MIM#278250) PMID:23963297
- GORAB (golgin, RAB6 interacting): green, (biallelic; Geroderma osteodysplasticum MIM#231070) PMID:18997784 PMID:19681135
- ATP7A (ATPase copper transporting alpha): green, (x-linked; Occipital horn syndrome, MIM#304150; Menkes disease, MIM#309400)
- FBLN5 (fibulin 5): green, (both monoallelic and biallelic; Cutis laxa, autosomal recessive, type IA MIM#219100; Cutis laxa, autosomal dominant 2 MIM#614434) PMID:3232707 PMID:22829427
- EFEMP2 (EGF-like fibulin extracellular matrix protein 2): green, (biallelic; Cutis laxa, autosomal recessive, type IB MIM#614437) PMID:20389311 PMID:19664000
- PTDSS1 (phosphatidylserine synthase 1): green, (monoallelic; Lenz-Majewski hyperostotic dwarfism MIM#151050) PMID:24241535 PMID:29341480
- LTBP1 (latent transforming growth factor beta binding protein 1): green, (biallelic; Cutis laxa, autosomal recessive, type IIE MIM#619451) PMID:33991472
- SLC2A10 (solute carrier family 2 member 10): green, (biallelic; Arterial tortuosity syndrome MIM#208050) PMID:30071989 PMID:16550171
- PYCR1 (pyrroline-5-carboxylate reductase 1): green, (biallelic; Cutis laxa, autosomal recessive, type IIB MIM#612940; Cutis laxa, autosomal recessive, type IIIB MIM#614438) PMID:19648921 PMID:4076251
